Organism: Canis lupus familiaris
Source: Gene Ontology annotations
Aspect: cellular component
Evidence codes: IEA electronic annotation

Genes annotated directly (3):
- TRMT10C (tRNA methyltransferase 10C, mitochondrial RNase P subunit): part of, IEA
- TSNAX (translin associated factor X): part of, IEA
- HSD17B10 (hydroxysteroid 17-beta dehydrogenase 10): part of, IEA

Further genes annotated to more specific terms (38):
A0A8I3MZW6, AGO1, AGO2, Canis lupus familiaris (dog) Nuclear RNase P (ENSCAFG00000027680.3, ENSCAFG00030012940.1, ENSCAFG00040020451.1, ENSCAFG00845026457.1), Canis lupus familiaris (dog) Nuclear RNase P (ENSCAFG00000027967.2, ENSCAFG00845008932.1), Canis lupus familiaris (dog) Nuclear RNase P (ENSCAFG00000028119.2, ENSCAFG00030001406.1, ENSCAFG00040000415.1, ENSCAFG00845018452.1), Canis lupus familiaris (dog) Nuclear RNase P (ENSCAFG00000047221.2, ENSCAFG00030006601.1, ENSCAFG00040020513.1, ENSCAFG00845009468.1), Canis lupus familiaris (dog) Nuclear RNase P (ENSCAFG00000051571.1, ENSCAFG00030008943.1, ENSCAFG00040008957.1, ENSCAFG00845021682.1), CLP1, DGCR8, DHX9, DICER1, DROSHA, LAS1L, LOC486757, MDN1, MRPL44, NOL9, POP1, POP4, POP5, POP7, PRKRA, PRORP, RMP64,
RNase_MRP, RPP25, RPP30, RPP38, RPP40, RPPH1, SENP3, TARBP2, TEX10, TSEN2, TSEN34, TSEN54, WDR18

GO term: endoribonuclease complex
A protein complex which is capable of endoribonuclease activity.
Identifier: GO:1902555
Parent terms: is a endonuclease complex
Child terms with annotated genes: ribonuclease MRP complex (11); tRNA-intron endonuclease complex (4); ribonuclease P complex (17); RISC-loading complex (7); Las1 complex (1); rixosome complex (5); ribonuclease III complex (3)
